GO term: phosphotransferase activity, alcohol group as acceptor
Species: Saccharomyces cerevisiae S288C
Database: Gene Ontology annotations
Description: Catalysis of the transfer of a phosphorus-containing group from one compound (donor) to an alcohol group (acceptor).
Identifier: GO:0016773
Parent terms: is a transferase activity, transferring phosphorus-containing groups
Child terms with annotated genes: tRNA 2'-phosphotransferase activity (1); NAD+ kinase activity (2); adenylylsulfate kinase activity (1); choline kinase activity (2); dephospho-CoA kinase activity (2); ATP-dependent diacylglycerol kinase activity (1); dolichol kinase activity (1); ethanolamine kinase activity (2); galactokinase activity (2); glycerol kinase activity (1); glycerone kinase activity (2); hexokinase activity (5); homoserine kinase activity (1); hydroxyethylthiazole kinase activity (1); mevalonate kinase activity (1); pantothenate kinase activity (1); protein kinase activity (135); pyruvate kinase activity (2); ribokinase activity (1); shikimate kinase activity (1); D-xylulokinase activity (1); phosphofructokinase activity (6); pyridoxal kinase activity (2); sphingosine kinase activity (2); riboflavin kinase activity (1); hydroxymethylpyrimidine kinase activity (3); D-ribulokinase activity (2); nucleoside kinase activity (3); NADH kinase activity (3); LPPG:FO 2-phospho-L-lactate transferase activity (1); gluconokinase activity (1); ribosylnicotinamide kinase activity (1); triokinase activity (2); polynucleotide 5'-hydroxyl-kinase activity (4); inositol tetrakisphosphate kinase activity (2); inositol trisphosphate kinase activity (2); phosphatidylinositol kinase activity (8); nicotinate riboside kinase activity (1); inositol pentakisphosphate kinase activity (3); CTP-dependent diacylglycerol kinase activity (1)
Aspect: molecular function
Evidence codes: IEA electronic annotation

Genes annotated directly: enables, IEA (11):
CKI1, EKI1, GAL1, GAL3, GUT1, LSB6, PIK1, POS5, STT4, TEL1, YDR109C

Further genes annotated to more specific terms (188):
ADO1 AKL1 ALK1 ALK2 ARG82 ARK1 ARO1 ATG1 BCK1 BUB1 BUD16 BUD17 BUD32 CAB1 CAB4 CAB5 CAF120 CAK1 CBK1 CDC15 CDC19 CDC28 CDC5 CDC7 CHK1
CKA1 CKA2 CLA4 CLP1 CMK1 CMK2 COQ8 CTK1 DAK1 DAK2 DAS2 DBF2 DBF20 DGK1 DUN1 ELM1 EMI2 ENV7 ERG12 FAB1 FBP26 FMN1 FMP48 FMP52 FPK1
FRK1 FUS3 GAL83 GCN2 GIN4 GLK1 GRC3 HAL5 HOG1 HRK1 HRR25 HSL1 HXK1 HXK2 IKS1 IME2 IPK1 IPL1 IRE1 ISR1 KCC4 KCS1 KDX1 KIC1 KIN1
KIN2 KIN28 KIN3 KIN4 KIN82 KKQ8 KNS1 KSP1 KSS1 LCB4 LCB5 MCK1 MEC1 MEK1 MET14 MKK1 MKK2 MPA43 MPS1 MRK1 MSS4 NGK1 NNK1 NPR1 NRK1
PBS2 PFK1 PFK2 PFK26 PFK27 PHO85 PKC1 PKH1 PKH2 PKH3 PKP1 PKP2 PRK1 PRR1 PRR2 PSK1 PSK2 PTK1 PTK2 PYK2 RAD53 RBK1 RCK1 RCK2 RIM11
RIM15 RIO1 RIO2 RTK1 SAK1 SAT4 SCH9 SEC59 SGV1 SIP1 SIP2 SKG3 SKM1 SKS1 SKY1 SLN1 SLT2 SMK1 SNF1 SNF4 SPS1 SSK2 SSK22 SSN3 STE11
STE20 STE7 SWE1 TDA1 THI20 THI21 THI22 THI6 THR1 TOR1 TOR2 TOS3 TPK1 TPK2 TPK3 TPP1 TPT1 TRL1 URK1 UTR1 VHS1 VPS15 VPS34 XKS1 YAK1
YCK1 YCK2 YCK3 YDR248C YEF1 YGK3 YLR345W YNL011C YPD1 YPK1 YPK2 YPK3 YPL150W
